Organism: Mus musculus
Source: TFLink, small- and large-scale evidence (part 2 of 4)

Targets, continued:
Ehmt1, Ehmt2, Eid1, Eid2, Eid2b, Eif1, Eif1a, Eif1ax, Eif2a, Eif2ak1, Eif2ak3, Eif2b1, Eif2b2, Eif2b3, Eif2b4, Eif2b5, Eif2d, Eif2s2, Eif2s3x, Eif3a, Eif3b, Eif3c, Eif3d, Eif3e, Eif3f,
Eif3g, Eif3h, Eif3i, Eif3j1, Eif3k, Eif3l, Eif3m, Eif4a1, Eif4a2, Eif4a3, Eif4b, Eif4e, Eif4e2, Eif4ebp2, Eif4enif1, Eif4g1, Eif4g2, Eif4g3, Eif4h, Eif5, Eif5a, Eif5a2, Eif5b, Eif6, Eipr1,
Elac1, Elac2, Elapor1, Elavl1, Elavl2, Elf1, Elf2, Elf3, Elf4, Elf5, Elfn1, Elfn2, Elk3, Elk4, Ell2, Ell3, Elmo1, Elmo2, Elmod2, Elmod3, Eloa, Elob, Eloc, Elof1, Elovl1,
Elovl3, Elovl4, Elovl5, Elovl6, Elovl7, Elp1, Elp2, Elp3, Elp4, Elp5, Elp6, Emc10, Emc2, Emc3, Emc4, Emc6, Emc7, Emc8, Emd, Eme1, Eme2, Emg1, Emid1, Emilin2, Emilin3,
Eml1, Eml2, Eml3, Eml4, Eml6, Emp1, Emp3, Emx1, Emx2, En1, En2, Enc1, Endod1, Endou, Endov, Engase, Enkd1, Enkur, Eno2, Eno3, Eno4, Enoph1, Enox2, Enpp1, Enpp4,
Enpp5, Ensa, Enthd1, Entpd1, Entpd5, Entpd6, Entpd7, Entr1, Entrep1, Entrep2, Entrep3, Eny2, Eogt, Eomes, Ep300, Ep400, Epas1, Epb41, Epb41l1, Epb41l2, Epb41l4a, Epb41l4b, Epc1, Epg5, Epha1,
Epha10, Epha2, Epha3, Epha4, Epha5, Epha6, Epha7, Epha8, Ephb1, Ephb2, Ephx1, Ephx4, Epm2a, Epm2aip1, Epn1, Epo, Eprs1, Eps15, Eps15l1, Eps8l1, Eps8l2, Epsti1, Eral1, Erap1, Erbb4,
Erbin, Erc1, Ercc1, Ercc2, Ercc3, Ercc4, Ercc5, Ercc6, Ercc6l, Ercc6l2, Ereg, Erfe, Erg, Erg28, Ergic1, Ergic2, Ergic3, Erh, Eri1, Eri2, Eri3, Erich1, Erich2, Erich5, Erlec1,
Erlin2, Erln, Ermp1, Erp27, Erp29, Erp44, Errfi1, Esam, Esco1, Esco2, Esf1, Espl1, Espn, Esr1, Esr2, Esrp1, Esrp2, Esrra, Esrrb, Esrrg, Ess2, Esx1, Esyt1, Esyt2, Etaa1,
Etf1, Etfa, Etfb, Etfbkmt, Etfdh, Etfrf1, Etnk1, Ets1, Ets2, Etv1, Etv3, Etv6, Eva1b, Eva1c, Evc2, Evi2a, Evi2b, Evi5, Evi5l, Evl, Evx1, Evx2, Ewsr1, Exd1, Exd2,
Exo1, Exo5, Exoc1, Exoc2, Exoc3, Exoc4, Exoc5, Exoc6b, Exoc7, Exog, Exosc1, Exosc10, Exosc2, Exosc3, Exosc4, Exosc5, Exosc8, Exosc9, Exph5, Ext1, Ext2, Extl2, Eya1, Eya2, Eya3,
Eya4, Ezh1, Ezh2, Ezr, F2r, F3, F8, F8a, F930015N05Rik, Faah, Faap20, Faap24, Fabp5, Fadd, Fads1, Faf2, Fahd1, Fahd2a, Faim, Fam107b, Fam110a, Fam111a, Fam114a1, Fam114a2, Fam117a,
Fam120a, Fam120b, Fam124a, Fam124b, Fam131a, Fam131b, Fam133b, Fam135a, Fam13b, Fam13c, Fam149a, Fam149b, Fam151b, Fam161b, Fam162a, Fam163a, Fam167a, Fam168a, Fam168b, Fam169b, Fam171a1, Fam171a2, Fam174a, Fam174c, Fam178b,
Fam184a, Fam184b, Fam185a, Fam193a, Fam204a, Fam20a, Fam20b, Fam216a, Fam217b, Fam219a, Fam219b, Fam220a, Fam221a, Fam221b, Fam222b, Fam227a, Fam227b, Fam228b, Fam229b, Fam234a, Fam234b, Fam241b, Fam32a, Fam3a, Fam3c,
Fam43a, Fam43b, Fam50a, Fam53a, Fam53b, Fam53c, Fam72a, Fam76a, Fam76b, Fam78a, Fam78b, Fam81a, Fam89a, Fam89b, Fam8a1, Fam90a1b, Fam91a1, Fam98a, Fam98b, Fam98c, Fan1, Fanca, Fancb, Fancc, Fancd2,
Fance, Fancf, Fanci, Fancl, Fancm, Far2, Farp1, Farsa, Farsb, Fas, Fastkd1, Fastkd2, Fastkd3, Fastkd5, Fat1, Fat4, Fau, Faxc, Fbf1, Fbl, Fbll1, Fbln1, Fbln5, Fbn1, Fbn2,
Fbp2, Fbrsl1, Fbxl12, Fbxl13, Fbxl14, Fbxl15, Fbxl16, Fbxl17, Fbxl18, Fbxl19, Fbxl20, Fbxl3, Fbxl4, Fbxl5, Fbxl6, Fbxl7, Fbxl8, Fbxl9, Fbxo10, Fbxo11, Fbxo2, Fbxo21, Fbxo22, Fbxo27, Fbxo28,
Fbxo30, Fbxo31, Fbxo32, Fbxo33, Fbxo34, Fbxo38, Fbxo4, Fbxo42, Fbxo44, Fbxo45, Fbxo46, Fbxo47, Fbxo48, Fbxo6, Fbxo7, Fbxo8, Fbxo9, Fbxw10, Fbxw11, Fbxw2, Fbxw4, Fbxw5, Fbxw7, Fbxw8, Fbxw9,
Fcer2a, Fcf1, Fcgr1, Fcgr2b, Fcgr3, Fcho1, Fcho2, Fchsd1, Fchsd2, Fcmr, Fcor, Fcrl1, Fcrl5, Fcrl6, Fcrla, Fcsk, Fdft1, Fdps, Fdx2, Fdxacb1, Fdxr, Fem1b, Fem1c, Fen1, Fermt1,
Fermt3, Ferry3, Fes, Fev, Fez1, Fez2, Fezf1, Fezf2, Ffar4, Fgd2, Fgd3, Fgd5, Fgd6, Fgf10, Fgf11, Fgf12, Fgf13, Fgf14, Fgf15, Fgf16, Fgf18, Fgf2, Fgf20, Fgf21, Fgf3,
Fgf5, Fgf8, Fgf9, Fgfbp3, Fgfr1, Fgfr1op2, Fgfr2, Fgfr3, Fgfrl1, Fggy, Fgl2, Fgr, Fh1, Fhad1, Fhdc1, Fhip2a, Fhip2b, Fhit, Fhl1, Fhl2, Fhl4, Fibcd1, Fibp, Ficd, Fig4,
Fign, Fignl1, Fimp1, Fip1l1, Fis1, Fitm2, Fiz1, Fkbp11, Fkbp14, Fkbp15, Fkbp1a, Fkbp2, Fkbp3, Fkbp5, Fkbp7, Fkbp8, Fkbpl, Fktn, Flad1, Flcn, Fli1, Flna, Flnb, Flot1, Flrt2,
Flt1, Flt3, Flt3l, Flvcr1, Flvcr2, Flywch1, Fmc1, Fmnl1, Fmnl3, Fmo5, Fmr1, Fn3k, Fn3krp, Fnbp1, Fnbp4, Fndc11, Fndc3a, Fndc3b, Fndc3c1, Fndc4, Fndc5, Fnip1, Fntb, Focad, Fos,
Fosb, Fosl1, Fosl2, Foxa1, Foxa2, Foxb1, Foxb2, Foxc1, Foxc2, Foxd2, Foxe1, Foxe3, Foxf1, Foxf2, Foxg1, Foxi2, Foxi3, Foxj1, Foxj2, Foxj3, Foxl1, Foxl2, Foxl3, Foxn2, Foxn3,
Foxn4, Foxo3, Foxo4, Foxo6, Foxp1, Foxp2, Foxp4, Foxq1, Foxred1, Foxred2, Foxs1, Fpgs, Fpgt, Fra10ac1, Fras1, Frat1, Frat2, Frem3, Frg1, Frg2f1, Frmd3, Frmd4a, Frmd4b, Frmd6, Frmd8,
Frmpd4, Frrs1l, Frs2, Frs3, Fry, Fryl, Frzb, Fsbp, Fscn1, Fst, Fstl1, Fstl3, Fstl5, Fth1, Ftl1, Fto, Ftsj1, Ftsj3, Fubp1, Fuca1, Fuca2, Fundc1, Fundc2, Furin, Fus,
Fut1, Fut10, Fut7, Fuz, Fv1, Fxr1, Fxr2, Fxyd5, Fxyd7, Fyco1, Fyn, Fyttd1, Fzd2, Fzd3, Fzd4, Fzd8, Fzd9, Fzr1, G2e3, G3bp1, G3bp2, G6pc3, G6pdx, Gaa, Gabarap,
Gabarapl2, Gabbr2, Gabpa, Gabpb1, Gabpb2, Gabra1, Gabra2, Gabra4, Gabra5, Gabrb1, Gabrb2, Gabrb3, Gabrg3, Gabrq, Gad1, Gad2, Gadd45a, Gadd45b, Gadd45g, Gadd45gip1, Gak, Gal, Gale, Galk1, Galk2,
Galns, Galnt10, Galnt11, Galnt14, Galnt16, Galnt17, Galnt18, Galnt2, Galnt3, Galnt4, Galnt6, Galnt7, Galnt9, Galntl5, Galr1, Galr2, Galr3, Galt, Gan, Ganab, Ganc, Gap43, Gapdh, Gapt, Gapvd1,
Gar1, Garin1a, Garin5a, Garnl3, Garre1, Gars1, Gart, Gas2, Gas2l1, Gas7, Gask1b, Gata2, Gata3, Gata3os, Gata3un, Gata5, Gata6, Gatad1, Gatad2a, Gatad2b, Gatb, Gatc, Gatd1, Gatd3a, Gatm,
Gba1, Gba2, Gbe1, Gbf1, Gbp10, Gbp2, Gbp4, Gbp5, Gbp6, Gbp7, Gbp8, Gbp9, Gbx1, Gbx2, Gcat, Gcc1, Gcc2, Gcdh, Gcfc2, Gcgr, Gch1, Gchfr, Gck, Gclm, Gcn1,
Gcnt1, Gcnt4, Gcsam, Gcsh, Gda, Gdap2, Gde1, Gdf10, Gdf11, Gdf6, Gdf9, Gdi1, Gdi2, Gdnf, Gdpd1, Gdpd5, Gdpgp1, Gem, Gemin2, Gemin4, Gemin6, Gemin7, Gemin8, Gen1, Get1,
Get3, Get4, Gfap, Gfi1b, Gfm1, Gfm2, Gfod1, Gfod2, Gfpt1, Gfra1, Gfra2, Gfra3, Gfra4, Gfus, Gga2, Gga3, Ggact, Ggct, Ggh, Ggnbp1, Ggnbp2, Ggps1, Ggt1, Ggt7, Ggta1,
Gh, Ghdc, Ghitm, Ghr, Ghsr, Gid4, Gid8, Gigyf2, Gimap1, Gimap4, Gimap5, Gimap6, Gimap7, Gimap8, Gimap9, Gin1, Ginm1, Gins1, Gins2, Gins3, Gins4, Gipc1, Gipc2, Gipc3, Git1,
Git2, Gja3, Gjb2, Gjb6, Gjd2, Gk, Gk5, Gkap1, Gla, Glb1, Glb1l, Glcci1, Glce, Gldn, Gle1, Glg1, Gli1, Glipr1, Glipr2, Glis1, Glis2, Glis3, Glmn, Glmp, Glo1,
Glod4, Glp1r, Glra1, Glrb, Glrx, Glrx2, Glrx3, Glrx5, Gls, Glt6d2, Glt8d1, Glud1, Glul, Glyr1, Gm10160, Gm10190, Gm10300, Gm10308, Gm10382, Gm10384, Gm10392, Gm10406, Gm10428, Gm10447, Gm10521,
Gm10642, Gm10645, Gm10684, Gm10699, Gm10715, Gm10717, Gm10719, Gm10720, Gm10722, Gm10762, Gm10775, Gm10778, Gm10800, Gm10801, Gm10837, Gm10840, Gm10941, Gm10964, Gm11168, Gm11175, Gm11992, Gm12185, Gm12258, Gm13274, Gm13283,
Gm13889, Gm14137, Gm14548, Gm15217, Gm15446, Gm16181, Gm16253, Gm19684, Gm20390, Gm20403, Gm20422, Gm20441, Gm20449, Gm20458, Gm20479, Gm20481, Gm20517, Gm20518, Gm20521, Gm20661, Gm20695, Gm20715, Gm21738, Gm21969, Gm21981,
Gm21985, Gm21992, Gm266, Gm26920, Gm26938, Gm26965, Gm27021, Gm27029, Gm28036, Gm28041, Gm28042, Gm28043, Gm28044, Gm28047, Gm28051, Gm28053, Gm28230, Gm28308, Gm28539, Gm28557, Gm28778, Gm29094, Gm29394, Gm29427, Gm29609,
Gm2974, Gm2a, Gm3086, Gm3164, Gm3336, Gm3411, Gm3625, Gm37240, Gm3739, Gm37988, Gm4131, Gm42543, Gm42688, Gm42791, Gm42957, Gm43302, Gm43517, Gm43552, Gm43720, Gm43738, Gm44503, Gm49342, Gm49486, Gm5089, Gm5113,
Gm527, Gm5431, Gm5444, Gm5447, Gm5464, Gm5617, Gm6034, Gm6658, Gm7008, Gm8108, Gm8113, Gm8369, Gm9776, Gm9922, Gm9936, Gm9945, Gm9949, Gm9958, Gm9978, Gm9996, Gmcl1, Gmds, Gmeb1, Gmeb2, Gmfg,
Gmip, Gml, Gml2, Gmnn, Gmppb, Gmpr2, Gmps, Gna11, Gna12, Gna13, Gna15, Gnai2, Gnai3, Gnal, Gnao1, Gnas, Gnat1, Gnaz, Gnb1l, Gnb2, Gnb3, Gnb4, Gne, Gng10, Gng12,
Gng2, Gng4, Gng7, Gngt2, Gnl1, Gnl2, Gnl3, Gnpat, Gnpda1, Gnpda2, Gnptab, Gnptg, Gns, Golga1, Golga2, Golga3, Golga4, Golga5, Golga7, Golgb1, Golim4, Golm2, Golph3l, Golt1b, Gon4l,
Gon7, Gopc, Gorab, Gorasp1, Gorasp2, Gosr1, Gosr2, Got1, Got2, Gp1bb, Gp5, Gpaa1, Gpalpp1, Gpam, Gpank1, Gpat2, Gpat3, Gpatch1, Gpatch2, Gpatch2l, Gpatch3, Gpatch4, Gpatch8, Gpbp1, Gpbp1l1,
Gpc1, Gpc2, Gpc5, Gpcpd1, Gpd1l, Gphn, Gphr, Gpi1, Gpkow, Gpm6b, Gpn1, Gpn2, Gpn3, Gpnmb, Gpr101, Gpr107, Gpr108, Gpr12, Gpr132, Gpr137, Gpr137b, Gpr137c, Gpr139, Gpr142, Gpr143,
Gpr146, Gpr149, Gpr153, Gpr155, Gpr156, Gpr157, Gpr160, Gpr162, Gpr171, Gpr174, Gpr176, Gpr18, Gpr180, Gpr183, Gpr19, Gpr25, Gpr27, Gpr3, Gpr34, Gpr35, Gpr37, Gpr45, Gpr50, Gpr55, Gpr62,
Gpr65, Gpr68, Gpr83, Gpr84, Gpr85, Gpr88, Gprasp1, Gprasp3, Gprc5a, Gprc5c, Gprin1, Gprin3, Gps1, Gps2, Gpsm1, Gpsm3, Gpx1, Gpx4, Gpx7, Gramd1a, Gramd1b, Gramd1c, Gramd4, Grap, Grap2,
Grb10, Grb2, Grcc10, Greb1, Grem1, Grep1, Grhl1, Grhl2, Grhpr, Gria2, Gria3, Grid1, Grid2, Grid2ip, Grik2, Grik3, Grin1, Grin2a, Grin2b, Grin2c, Grin3a, Grina, Grip1, Gripap1, Grk2,
Grk3, Grk4, Grk5, Grm1, Grm2, Grm3, Grm4, Grm6, Grm8, Grn, Grp, Grpel1, Grpel2, Grtp1, Grwd1, Gsap, Gsc, Gsc2, Gscdt, Gsdmd, Gsdme, Gse1, Gsg1l, Gsk3a, Gsk3b,
Gskip, Gsn, Gspt1, Gsr, Gss, Gsta4, Gstcd, Gstk1, Gstm1, Gstm4, Gstm5, Gsto1, Gsto2, Gstp1, Gstt1, Gstt2, Gstt3, Gstz1, Gsx1, Gtf2a1, Gtf2a1l, Gtf2a2, Gtf2b, Gtf2e1, Gtf2e2,
Gtf2f1, Gtf2f2, Gtf2h1, Gtf2h2, Gtf2h3, Gtf2h4, Gtf2h5, Gtf2i, Gtf2ird1, Gtf2ird2, Gtf3a, Gtf3c1, Gtf3c2, Gtf3c3, Gtf3c4, Gtf3c5, Gtf3c6, Gtpbp1, Gtpbp10, Gtpbp2, Gtpbp3, Gtpbp4, Gtpbp6, Gtpbp8, Gtse1,
Gucd1, Gucy1a1, Guf1, Guk1, Gulp1, Gusb, Gxylt1, Gxylt2, Gyg1, Gypa, Gypc, Gys1, Gzf1, H13, H1f0, H1f1, H1f10, H1f2, H1f3, H1f4, H1f5, H2-Aa, H2-Ab1, H2-D1, H2-DMa,
H2-DMb1, H2-DMb2, H2-Eb1, H2-Eb2, H2-K1, H2-M3, H2-Oa, H2-Ob, H2-Q10, H2-Q4, H2-Q6, H2-Q7, H2-T10, H2-T13, H2-T22, H2-T23, H2-T24, H2-T25, H2-T5, H2ac1, H2ac11, H2ac13, H2ac15, H2ac18, H2ac20,
H2ac21, H2ac22, H2ac23, H2ac25, H2ac4, H2ac6, H2ac7, H2ac8, H2aj, H2ax, H2az1, H2az2, H2bc1, H2bc14, H2bc18, H2bc21, H2bc22, H2bc27, H2bc3, H2bc4, H2bc7, H2bc9, H3-3a, H3c1, H3c2,
H4c1, H60b, H6pd, Habp4, Hacd1, Hacd2, Hacd4, Hace1, Hacl1, Hacl2, Hadha, Hadhb, Hagh, Haghl, Hal, Hand1, Hand2, Hapln2, Hapln3, Harbi1, Hars1, Hars2, Has3, Haspin, Hat1,
Haus1, Haus2, Haus4, Haus5, Haus6, Haus7, Haus8, Havcr1, Havcr2, Hax1, Hbp1, Hbs1l, Hcar2, Hcfc1, Hcfc1r1, Hck, Hcls1, Hcn4, Hcrtr1, Hcrtr2, Hcst, Hdac1, Hdac10, Hdac4, Hdac5,
Hdac6, Hdac7, Hdac9, Hdc, Hddc2, Hddc3, Hdgf, Hdgfl3, Hdhd2, Hdhd3, Hdlbp, Heatr1, Heatr3, Heatr5a, Heatr5b, Heatr6, Hebp1, Heca, Hectd2, Hectd3, Hectd4, Hecw2, Heg1, Helb, Hells,
Helq, Helt, Helz2, Hemgn, Hemk1, Hemk2, Henmt1, Hepacam2, Herc1, Herc2, Herc3, Herc4, Herc6, Herpud1, Herpud2, Hes1, Hes2, Hes6, Hexa, Hexb, Hexd, Hexim1, Hexim2, Heyl, Hfe,
Hfm1, Hgfac, Hgh1, Hgs, Hhat, Hhatl, Hhex, Hhip, Hhipl1, Hibadh, Hibch, Hic1, Hic2, Hid1, Hif1a, Hif1an, Hif3a, Higd1a, Higd2a, Hikeshi, Hilpda, Hinfp, Hint2, Hint3, Hip1,
Hip1r, Hipk1, Hipk2, Hipk3, Hipk4, Hira, Hirip3, Hist1h2ap, Hivep1, Hivep2, Hivep3, Hjurp, Hk1, Hk2, Hlf, Hltf, Hlx, Hmbs, Hmcn1, Hmcn2, Hmg20a, Hmg20b, Hmga1, Hmga2, Hmgb1,
Hmgb2, Hmgb3, Hmgcl, Hmgcll1, Hmgcr, Hmgcs1, Hmgn2, Hmgn3, Hmgn5, Hmgxb4, Hmmr, Hmox1, Hmox2, Hmx1, Hmx2, Hmx3, Hnf1b, Hnrnpa0, Hnrnpa1, Hnrnpab, Hnrnpc, Hnrnpd, Hnrnpdl, Hnrnpf, Hnrnph1,
Hnrnph2, Hnrnph3, Hnrnpk, Hnrnpl, Hnrnpm, Hnrnpr, Hnrnpu, Hnrnpul1, Hnrnpul2, Homer1, Homer2, Homer3, Homez, Hook1, Hook2, Hook3, Hopx, Hoxa10, Hoxa11, Hoxa2, Hoxa3, Hoxa4, Hoxa6, Hoxa7, Hoxa9,
Hoxb1, Hoxb13, Hoxb2, Hoxb3, Hoxb4, Hoxb5, Hoxb6, Hoxb7, Hoxb8, Hoxb9, Hoxc10, Hoxc11, Hoxc12, Hoxc13, Hoxc4, Hoxc5, Hoxc6, Hoxc8, Hoxc9, Hoxd1, Hoxd10, Hoxd12, Hoxd13, Hoxd3, Hoxd4,
Hoxd8, Hoxd9, Hp, Hp1bp3, Hpca, Hpcal4, Hpf1, Hpgds, Hpn, Hprt1, Hps1, Hps3, Hps4, Hps5, Hps6, Hpse, Hr, Hrh1, Hrh2, Hrh3, Hrk, Hrob, Hs1bp3, Hs2st1, Hs3st1,
Hs3st3b1, Hs3st4, Hs3st5, Hs3st6, Hs6st2, Hs6st3, Hsbp1, Hscb, Hsd11b1, Hsd17b10, Hsd17b11, Hsd17b12, Hsd17b13, Hsd17b14, Hsd17b4, Hsd17b7, Hsd17b8, Hsd3b7, Hsdl2, Hsf1, Hsf2, Hsf2bp, Hsf4, Hsf5, Hsp90aa1,
Hsp90ab1, Hsp90b1, Hspa12a, Hspa12b, Hspa13, Hspa14, Hspa1a, Hspa1b, Hspa1l, Hspa4, Hspa4l, Hspa5, Hspa8, Hspa9, Hspb6, Hspb7, Hspb9, Hspbap1, Hspbp1, Hspd1, Hspe1, Hsph1, Htatip2, Htatsf1, Htr1a,
Htr1b, Htr1f, Htr2c, Htr6, Htr7, Htra1, Htra2, Htra3, Htra4, Hus1, Huwe1, Hvcn1, Hyal1, Hyal2, Hyal3, Hycc1, Hycc2, Hyi, Hyls1, Hyou1, Hypk, Iah1, Iars1, Iars2, Iba57,
Ibtk, Ica1, Ica1l, Icam1, Icam2, Icam5, Ice2, Icmt, Icos, Icosl, Id2, Id3, Id4, Idh1, Idh2, Idh3a, Idh3b, Idh3g, Idi1, Idnk, Ids, Idua, Ier2, Ier3, Ier3ip1,
Ier5, Iffo1, Iffo2, Ifi202b, Ifi203, Ifi204, Ifi206, Ifi207, Ifi209, Ifi213, Ifi214, Ifi27, Ifi27l2a, Ifi35, Ifi47, Ifih1, Ifit1, Ifit1bl1, Ifit1bl2, Ifit2, Ifit3b, Ifnar1, Ifnar2, Ifngr1, Ifngr2,
Ifnlr1, Ifnz, Ifrd1, Ifrd2, Ift122, Ift140, Ift172, Ift20, Ift22, Ift25, Ift27, Ift38, Ift43, Ift46, Ift52, Ift56, Ift57, Ift70a1, Ift74, Ift80, Ift81, Ift88, Iftap, Igbp1, Igdcc4,
Igf1, Igf1r, Igf2, Igf2bp2, Igfbp4, Igfbp5, Igfbp7, Igfbpl1, Ighd, Ighmbp2, Igkc, Igkv1-110, Igkv1-117, Igkv1-135, Igkv1-35, Igkv1-88, Igkv10-94, Igkv10-95, Igkv10-96, Igkv11-125, Igkv12-44, Igkv12-46, Igkv12-89, Igkv12-98, Igkv14-100,
Igkv14-111, Igkv14-126, Igkv14-130, Igkv15-103, Igkv19-93, Igkv2-109, Igkv2-112, Igkv2-137, Igkv20-101-2, Igkv3-12, Igkv4-50, Igkv4-51, Igkv4-53, Igkv4-57, Igkv4-58, Igkv4-71, Igkv4-78, Igkv4-79, Igkv4-80, Igkv4-90, Igkv6-15, Igkv6-17, Igkv6-32, Igkv7-33, Igkv8-21,
Igkv9-120, Iglc2, Iglc3, Iglj1, Iglj2, Iglj3, Iglj3p, Igll1, Iglv3, Igsf21, Igsf9, Igtp, Ik, Ikbip, Ikbkb, Ikbkg, Ikzf2, Ikzf3, Ikzf4, Ikzf5, Il10rb, Il12a, Il12rb1, Il12rb2, Il15ra,
Il16, Il17rb, Il18rap, Il1r1, Il1r2, Il1rap, Il1rapl2, Il1rl2, Il20ra, Il20rb, Il21r, Il27ra, Il2ra, Il2rg, Il3ra, Il4, Il4i1, Il4ra, Il6, Il6ra, Il6st, Il7, Il7r, Il9r, Ildr1,
Ildr2, Ilf2, Ilf3, Ilk, Ilkap, Ilrun, Immp1l, Immp2l, Imp3, Imp4, Impa1, Impact, Impdh1, Impdh2, Ina, Inafm1, Inafm2, Inava, Inca1, Incenp, Inf2, Ing1, Ing2, Ing3, Ing4,
Ing5, Inhbb, Inhca, Inip, Inka1, Inka2, Ino80, Ino80b, Ino80c, Ino80d, Ino80e, Inpp1, Inpp4a, Inpp4b, Inpp5a, Inpp5b, Inpp5d, Inpp5e, Inpp5f, Inpp5k, Insig1, Insig2, Insl3, Insm1, Insm2,
Insr, Insrr, Insyn1, Ints1, Ints10, Ints11, Ints12, Ints13, Ints14, Ints2, Ints3, Ints4, Ints5, Ints6, Ints6l, Ints7, Ints8, Invs, Ip6k1, Ip6k2, Ipcef1, Ipo11, Ipo13, Ipo4, Ipo5,
Ipo7, Ipo8, Ipo9, Ipp, Ippk, Iqcb1, Iqcc, Iqce, Iqcg, Iqch, Iqgap1, Iqgap2, Iqgap3, Iqsec1, Iqsec3, Irag2, Irak1, Irak1bp1, Irak2, Irak3, Irak4, Ireb2, Irf1, Irf2, Irf2bp1,
Irf2bp2, Irf2bpl, Irf3, Irf4, Irf5, Irf7, Irf8, Irf9, Irgm1, Irgm2, Irgq, Irs1, Irs2, Irx1, Irx2, Irx4, Irx6, Isca1, Isca2, Iscu, Isg15, Isg20, Isg20l2, Isl1, Isl2,
Islr2, Ism1, Ism2, Isoc1, Isoc2a, Ist1, Isy1, Isyna1, Itch, Itfg1, Itfg2, Itga1, Itga11, Itga2b, Itga3, Itga4, Itga6, Itga7, Itga8, Itga9, Itgad, Itgal, Itgam, Itgav, Itgax,
Itgb1, Itgb1bp1, Itgb2, Itgb3, Itgb3bp, Itgb4, Itgb5, Itgb7, Itgb8, Itih5, Itk, Itm2b, Itpa, Itpk1, Itpkb, Itpkc, Itpr1, Itpr2, Itpr3, Itprid2, Itprip, Itpripl1, Itsn1, Itsn2, Ivd,
Ivns1abp, Iws1, Izumo1, Izumo1r, Izumo4, Jade1, Jade2, Jade3, Jag2, Jagn1, Jak1, Jak2, Jak3, Jakmip1, Jakmip3, Jam2, Jam3, Jaml, Jarid2, Jazf1, Jdp2, Jhy, Jkamp, Jmjd1c, Jmjd4,
Jmjd6, Jmjd7, Jmjd8, Jmy, Josd1, Josd2, Jph1, Jph3, Jpt1, Jpt2, Jrkl, Jtb, Jun, Junb, Kalrn, Kank2, Kansl1, Kansl1l, Kansl2, Kansl3, Kantr, Kars1, Kat14, Kat2b, Kat5,
Kat6a, Kat6b, Kat7, Kat8, Katna1, Katnal1, Katnb1, Katnbl1, Katnip, Kazald1, Kbtbd11, Kbtbd12, Kbtbd2, Kbtbd3, Kbtbd4, Kbtbd6, Kbtbd7, Kbtbd8, Kcmf1, Kcna2, Kcna3, Kcna6, Kcna7, Kcnab1, Kcnab2,
Kcnab3, Kcnb1, Kcnb2, Kcnc1, Kcnc2, Kcnc4, Kcnd2, Kcnd3, Kcne3, Kcnf1, Kcng1, Kcng2, Kcng3, Kcnh1, Kcnh3, Kcnh4, Kcnh5, Kcnh6, Kcnh7, Kcnh8, Kcnip1, Kcnip2, Kcnip3, Kcnip4, Kcnj10,
Kcnj11, Kcnj12, Kcnj16, Kcnj2, Kcnj3, Kcnj4, Kcnj5, Kcnj8, Kcnk10, Kcnk12, Kcnk13, Kcnk15, Kcnk2, Kcnk3, Kcnk6, Kcnk9, Kcnma1, Kcnmb4, Kcnn1, Kcnn2, Kcnn4, Kcnq1, Kcnq2, Kcnq3, Kcnq4,
Kcnq5, Kcns1, Kcns2, Kcns3, Kcnt1, Kcp, Kctd1, Kctd11, Kctd12, Kctd13, Kctd15, Kctd18, Kctd2, Kctd20, Kctd21, Kctd3, Kctd5, Kctd7, Kctd8, Kctd9, Kdelr1, Kdelr2, Kdelr3, Kdf1, Kdg4,
Kdm1a, Kdm2b, Kdm3a, Kdm3b, Kdm4b, Kdm4c, Kdm4d, Kdm5a, Kdm5b, Kdm5c, Kdm6a, Kdm6b, Kdm7a, Kdm8, Kdr, Kdsr, Keap1, Khdc4, Khdrbs1, Khdrbs2, Khk, Khnyn, Khsrp, Kiaa0895, Kiaa1522,
Kidins220, Kif11, Kif12, Kif13a, Kif13b, Kif15, Kif16b, Kif17, Kif18a, Kif18b, Kif19a, Kif1a, Kif1b, Kif1c, Kif20a, Kif20b, Kif21b, Kif22, Kif23, Kif26a, Kif26b, Kif2a, Kif2c, Kif3b, Kif5b,
Kif5c, Kif9, Kifap3, Kifbp, Kifc1, Kifc2, Kifc5b, Kin, Kirrel1, Kirrel3, Kitl, Kiz, Kl, Klc1, Klc2, Klc3, Klc4, Klf10, Klf13, Klf14, Klf2, Klf3, Klf4, Klf7, Klf8,
Klf9, Klhdc1, Klhdc10, Klhdc2, Klhdc3, Klhdc4, Klhdc8a, Klhdc8b, Klhdc9, Klhl10, Klhl11, Klhl12, Klhl14, Klhl15, Klhl18, Klhl20, Klhl21, Klhl22, Klhl23, Klhl24, Klhl25, Klhl28, Klhl29, Klhl35, Klhl36,
Klhl42, Klhl6, Klk1b11, Klk8, Klra2, Klrd1, Klrg2, Kmo, Kmt2a, Kmt2b, Kmt5a, Kmt5b, Kmt5c, Kndc1, Knl1, Knstrn, Kntc1, Kpna1, Kpna2, Kpna3, Kpna4, Kpna6, Kpnb1, Kptn, Krabd3,
Kras, Krcc1, Kremen1, Kremen2, Kri1, Krit1, Krr1, Krt18, Krt222, Krt86, Krt87, Krtcap2, Ksr1, Kti12, Ktn1, Kxd1, Kyat1, Kyat3, Kynu, L3hypdh, L3mbtl2, L3mbtl3, L3mbtl4, Lacc1, Lactb2,
Lad1, Lag3, Lage3, Lair1, Lama5, Lamb3, Lamc2, Lamc3, Lamp1, Lamp2, Lamp5, Lamtor1, Lamtor2, Lamtor3, Lamtor4, Lamtor5, Lancl1, Lancl2, Lap3, Laptm4a, Laptm4b, Laptm5, Large1, Large2, Larp1b,
Larp4, Larp6, Larp7, Lars1, Lars2, Las1l, Lasp1, Lat, Lat2, Lats1, Lats2, Lax1, Layn, Lbh, Lbhd1, Lbhd2, Lbp, Lbr, Lbx1, Lbx2, Lca5, Lck, Lclat1, Lcmt1, Lcmt2,
Lcn2, Lcor, Lcorl, Lcp1, Ldah, Ldb1, Ldha, Ldhd, Ldlr, Ldlrad3, Ldlrap1, Lef1, Lekr1, Lemd1, Lemd2, Lemd3, Leng1, Leng8, Leo1, Lepr, Leprot, Letm1, Letm2, Letmd1, Lfng,
Lgals1, Lgals3, Lgals3bp, Lgals8, Lgals9, Lgalsl, Lgi3, Lgi4, Lgmn, Lgr4, Lgr5, Lgr6, Lhfpl2, Lhfpl5, Lhfpl6, Lhpp, Lhx1, Lhx2, Lhx3, Lhx4, Lhx5, Lhx6, Lhx8, Lhx9, Lias,
Lif, Lig1, Lig3, Lig4, Lilra6, Lilrb4a, Lilrb4b, Limd1, Limd2, Limk1, Limk2, Lims1, Lims2, Lin37, Lin54, Lin7b, Lin7c, Lin9, Lingo1, Lingo2, Lingo3, Lins1, Lipa, Lipe, Lipg,
Lipt2, Litaf, Lix1, Llgl1, Llgl2, Llph, Lman1, Lman2, Lman2l, Lmbr1, Lmbr1l, Lmbrd1, Lmbrd2, Lmf1, Lmf2, Lmln, Lmna, Lmnb1, Lmo2, Lmo3, Lmo4, Lmtk2, Lmx1a, Lnpep, Lnpk,
Lnx2, Lonp1, Lonp2, Lonrf2, Lonrf3, Loxl3, Loxl4, Lpar2, Lpar3, Lpar5, Lpar6, Lpcat1, Lpcat2, Lpcat3, Lpcat4, Lpgat1, Lpin1, Lpin2, Lpin3, Lpp, Lpxn, Lrat, Lratd1, Lratd2, Lrba,
Lrch1, Lrch3, Lrfn2, Lrfn5, Lrif1, Lrig2, Lrig3, Lrmda, Lrp1, Lrp10, Lrp11, Lrp1b, Lrp2, Lrp3, Lrp5, Lrp6, Lrp8, Lrpap1, Lrpprc, Lrr1, Lrrc1, Lrrc20, Lrrc23, Lrrc24, Lrrc25,
Lrrc27, Lrrc28, Lrrc3b, Lrrc3c, Lrrc4, Lrrc40, Lrrc41, Lrrc42, Lrrc45, Lrrc46, Lrrc47, Lrrc4b, Lrrc4c, Lrrc51, Lrrc57, Lrrc59, Lrrc61, Lrrc63, Lrrc66, Lrrc7, Lrrc71, Lrrc73, Lrrc75a, Lrrc75b, Lrrc8a,
Lrrc8b, Lrrc8c, Lrrc8d, Lrrcc1, Lrrfip1, Lrrfip2, Lrriq3, Lrrk1, Lrrk2, Lrrn1, Lrrn2, Lrrtm1, Lrsam1, Lrtm3, Lrwd1, Lsamp, Lsg1, Lsm1, Lsm10, Lsm11, Lsm14a, Lsm14b, Lsm2, Lsm3, Lsm4,
Lsm5, Lsm6, Lsm7, Lsm8, Lsmem1, Lsp1, Lsr, Lss, Lst1, Lta, Ltb, Ltbp1, Ltbp2, Ltbr, Ltk, Ltn1, Luc7l, Luc7l2, Luc7l3, Luzp2, Lvrn, Lxn, Ly6c2, Ly6d, Ly6e,
Ly6h, Ly75, Ly86, Ly9, Ly96, Lyar, Lyl1, Lyn, Lypd1, Lypd4, Lypd6b, Lypla1, Lypla2, Lyplal1, Lyrm1, Lyrm2, Lyrm4, Lyrm7, Lyrm9, Lyset, Lysmd1, Lysmd2, Lysmd3, Lyst, Lyzl4,
Lyzl6, Lzic, Lztfl1, Lztr1, Lzts1, Lzts2, M6pr, Macf1, Macir, Maco1, Macrod1, Macrod2, Macroh2a1, Mad1l1, Mad2l1, Mad2l1bp, Mad2l2, Madd, Maea, Maf, Maf1, Mafa, Mafb, Maff, Mafg,
Mafk, Magi2, Magi3, Magoh, Magohb, Magt1, Maip1, Mak, Mak16, Mal, Malsu1, Malt1, Mamdc4, Maml1, Maml3, Mamld1, Man1a, Man1a2, Man1b1, Man1c1, Man2b1, Man2b2, Man2c1, Manba, Manbal,
Manea, Maneal, Manf, Mansc1, Map1lc3a, Map1lc3b, Map2, Map2k1, Map2k2, Map2k4, Map2k5, Map2k6, Map2k7, Map3k1, Map3k10, Map3k11, Map3k12, Map3k2, Map3k4, Map3k5, Map3k6, Map3k7, Map3k8, Map3k9, Map4,
Map4k1, Map4k2, Map4k4, Map6, Map6d1, Map7d1, Map9, Mapda, Mapk1, Mapk11, Mapk12, Mapk14, Mapk1ip1, Mapk1ip1l, Mapk3, Mapk4, Mapk6, Mapk7, Mapk8, Mapk8ip1, Mapk8ip2, Mapk8ip3, Mapk9, Mapkap1, Mapkapk2,
Mapkapk3, Mapkbp1, Mapre1, Mapre2, Mapre3, Mapt, Marchf1, Marchf11, Marchf2, Marchf3, Marchf7, Marchf8, Marchf9, Marcks, Marcksl1, Marf1, Mark1, Mark2, Mark3, Mars1, Mars2, Marveld2, Maskbp3, Mast1, Mast3,
Mast4, Mastl, Mat2a, Mat2b, Matcap1, Matk, Matn4, Matr3, Mau2, Mavs, Max, Mbd2, Mbd3, Mbd4, Mbd5, Mbd6, Mbip, Mbnl1, Mbnl2, Mbnl3, Mboat1, Mboat7, Mbp, Mbtd1, Mc4r,
Mc5r, Mcam, Mcat, Mcc, Mccc2, Mcee, Mcemp1, Mcf2l, Mcfd2, Mcidas, Mcl1, Mcm10, Mcm2, Mcm3, Mcm3ap, Mcm4, Mcm6, Mcm7, Mcm8, Mcoln1, Mcoln2, Mcph1, Mcpt8, Mcrip1, Mcrs1,
Mctp1, Mctp2, Mcts1, Mcu, Mcub, Mcur1, Mdc1, Mdfi, Mdfic, Mdga1, Mdga2, Mdh1b, Mdh2, Mdk, Mdm2, Mdm4, Mdn1, Mdp1, Me1, Me2, Mea1, Meak7, Mecom, Mecr, Med1,
Med11, Med12, Med12l, Med13, Med13l, Med14, Med15, Med16, Med17, Med18, Med19, Med20, Med21, Med22, Med24, Med26, Med27, Med28, Med29, Med30, Med4, Med6, Med7, Med8, Med9,
Mef2a, Mef2b, Mef2c, Mef2d, Megf10, Megf11, Megf6, Megf8, Megf9, Meig1, Meiob, Meioc, Meiosin, Meis1, Meis2, Meis3, Men1, Meox2, Mepce, Mertk, Mesd, Met, Metap1, Metap1d, Metap2,
Metrn, Mettl1, Mettl13, Mettl14, Mettl15, Mettl16, Mettl17, Mettl18, Mettl2, Mettl22, Mettl23, Mettl25, Mettl25b, Mettl26, Mettl28, Mettl3, Mettl4, Mettl5, Mettl6, Mettl8, Mettl9, Mex3b, Mex3c, Mfap1a, Mfap1b,
Mfap3, Mfap3l, Mff, Mfn1, Mfn2, Mfng, Mfsd1, Mfsd11, Mfsd12, Mfsd2a, Mfsd6, Mfsd8, Mga, Mgam, Mgat1, Mgat2, Mgat3, Mgat4a, Mgat4b, Mgat5, Mgat5b, Mgll, Mgme1, Mgrn1, Mgst1

Transcription factor: Cbx7 (chromobox 7)
